Blood coagulation inhibitor, Disintegrin
Homo sapiens, Harmonizome dataset InterPro Predicted Protein Domain Annotations

Link: https://www.ebi.ac.uk/interpro/entry/IPR001762
Set type: protein domain
Association: protein-protein domain associations by sequence similarity to domain signatures
Measurement: association by computational motif search

Genes (21):
- ADAM20 (ADAM metallopeptidase domain 20)
- ADAM29 (ADAM metallopeptidase domain 29)
- ADAM15 (ADAM metallopeptidase domain 15)
- ADAM2 (ADAM metallopeptidase domain 2)
- ADAM33 (ADAM metallopeptidase domain 33)
- ADAM32 (ADAM metallopeptidase domain 32)
- ADAM19 (ADAM metallopeptidase domain 19)
- ADAM18 (ADAM metallopeptidase domain 18)
- ADAM30 (ADAM metallopeptidase domain 30)
- ADAM11 (ADAM metallopeptidase domain 11)
- ADAM9 (ADAM metallopeptidase domain 9)
- ADAM17 (ADAM metallopeptidase domain 17)
- ADAM22 (ADAM metallopeptidase domain 22)
- ADAM10 (ADAM metallopeptidase domain 10)
- ADAM28 (ADAM metallopeptidase domain 28)
- ADAM23 (ADAM metallopeptidase domain 23)
- ADAM21 (ADAM metallopeptidase domain 21)
- ADAM8 (ADAM metallopeptidase domain 8)
- ADAMDEC1 (ADAM like decysin 1)
- ADAM12 (ADAM metallopeptidase domain 12)
- ADAM7 (ADAM metallopeptidase domain 7)
